Organism: Danio rerio
Source: Gene Ontology annotations
Aspect: cellular component
Evidence codes: IBA biological aspect of ancestor; IEA electronic annotation

Genes annotated directly (4):
- atg5 (ATG5 autophagy related 5 homolog (S. cerevisiae)): is active in, IBA | located in, IEA
- wdr45 (WD repeat domain 45): is active in, IBA
- wdr45b (WD repeat domain 45B): is active in, IBA
- wipi2 (WD repeat domain, phosphoinositide interacting 2): is active in, IBA | located in, IEA

Genes annotated directly: located in, IEA (7):
atg2b atg2a ulk2 ulk1b atg9b stbd1 atg16l1

Further genes annotated to more specific terms (1):
- atg14 (autophagy related 14)

GO term: phagophore assembly site membrane
A cellular membrane associated with the phagophore assembly site.
Identifier: GO:0034045
Synonyms: PAS membrane
Parent terms: is a membrane; part of phagophore assembly site
Child terms with annotated genes: extrinsic component of phagophore assembly site membrane (1)
